Cell type: Deep layer neuron, Cortex
Species: Homo sapiens
Database: CellMarker 2.0
Papers: Human ALS/FTD brain organoid slice cultures display distinct early astrocyte and targetable neuronal pathology. Nature neuroscience 2021 (PMID 34675437)
Tissue: Cortex
Condition: normal

Marker genes (6):
- SOX5 (SRY-box transcription factor 5): experiment (PMID 34675437)
- FOXP2 (forkhead box P2): experiment (PMID 34675437)
- BCL11B (BCL11 transcription factor B): reported as CTIP2; experiment (PMID 34675437)
- CRYM (crystallin mu): experiment (PMID 34675437)
- FEZF2 (FEZ family zinc finger 2): experiment (PMID 34675437)
- TBR1 (T-box brain transcription factor 1): experiment (PMID 34675437)
